ZNF430 (zinc finger protein 430)
Homo sapiens, ChEA3 tissue library, prostate

Content: genes co-expressed with the factor in samples of this tissue

Co-expressed genes (300):
ZNF431, MTO1, ZNF200, RASGRP3, ZNF611, ZNF101, ZNF568, THAP6, ZNF850, ZNF557, ASPA, ZNF506, ZNF347, ALG11, POC1B, ZDHHC15, RP11-307A17.2, CACNA1A, OLA1P3, ZNF382, REL, RP11-484L7.2, SPATA6L, ATAD2B, LRRC57,
ATP6V0A2, CTCFL, CDKL5, KLF8, ZNF675, SLC16A7, HYKK, ZNF426, CA5A, PDE6A, PCDHA4, RPS6KA5, SHC4, ZNF555, TYW5, CCDC30, ZNF429, NIBAN3, RP5-1000K24.2, TEX9, DELEC1, ZNF383, SAG, ZNF674, PLA2G4C,
ZNF486, KIR3DX1, ZNF713, C5AR2, POU5F2, ZNF562, ABCA9, ABRAXAS1, TET2, ZNF793, PLEKHA5, SLC14A2, CYP20A1, CYP3A5, ZNF85, EFCAB6, ARL10, SLC60A2, ZNF665, KIF6, CCDC122, EPB41L4A, AL023806.1, CRYBB2P1, PAPOLG,
PGBD4, MBD5, ZNF527, EPPIN, SLFN12L, FAM221A, SLC24A4, HELB, TPH2, TOGARAM2, GPALPP1, CHRNA7, NPAP1, ZFP14, WHAMMP3, HOOK3, TCAF2, TRMT9B, CACNG8, EYS, CASP10, ADGRE2, ZNF470, FAM47E, ZNF8,
ATP10B, ZNF292, ZNF670-ZNF695, AGO3, PTCHD1, CYB5R5, ZBTB8B, ZNF333, KCNV1, TRIM72, SLC1A6, PRDM5, ZNF519, ZNF788P, ZNF570, CORIN, MINDY2, RAD51D, FRK, CTD-2554C21.2, HSD17B2, ZNF490, GADL1, GPR82, ZNF493,
UTS2B, ITK, USP6NL, ZNF234, RUFY2, FAM227A, IGFL4, SOD2, ZNF37A, ZNF225, ZBTB8A, CYB5R4, TRAPPC2, GABPB2, PLEKHA1, B4GALNT2, CFAP97D1, SLC35E3, TBCK, EPC1, FER, ODF2L, C4BPB, ERVW-1, RP11-455G16.1,
SLC7A14, KCNE4, CCDC171, ZNF26, TMC2, FGF13, MCF2L2, KIAA2012, KLRD1, XRN1, GPR137C, C12orf76, KYNU, LCLAT1, FOXL2NB, ZNF141, ZNF826P, INTU, IKZF3, ADAM32, ABHD18, GALR1, INO80C, CCDC125, ZNF136,
WHAMMP2, CLN5, RPAP2, ZNF844, ZNF667, ZNF626, PCDHB1, MRPS17P1, ANKLE1, RP11-153M7.3, AP3B2, LRRC74B, BCAS4, TIGD1, SYT15, ANKS4B, MIPOL1, MCM9, ZNF124, FAM241A, ZNF891, ZC3H11D, TTC34, HTN1, SLC27A5,
MYLK3, NOPCHAP1, RPP14, RP11-286N22.8, KLHL6, MAGI2, AP4S1, TCEANC2, ZNF708, XKR4, KIN, CHP2, VTI1A, DCDC1, AKR1B15, TLCD2, WDPCP, ZNF660, ACTR3C, STK33, ZNF554, ZNF66, TRMT10B, SFT2D2, MTRFR,
NAPG, ZNF283, CCDC169, ACSBG1, NAV3, WTIP, DAAM1, ABCC9, NXNL2, TAF8, KRABD5, FCRL5, MMS22L, C2orf81, LIN28A, SANBR, FAM228B, NANOG, ZNF677, CMSS1, ZNF37BP, CAPS2, BAZ2B, SPEF2, ZNF773,
TMEM45A, MEFV, ZNF280D, INTS6, MTAP, GDAP2, UGGT2, SPATA17, ZNF100, NOS1, TMEM192, ZNF556, GYG2P1, EVI5, RYR3, LHFPL5, ST8SIA1, C8orf34, KIAA1328, HLA-DQA1, ZNF70, SSTR2, INO80D, GPR155, ZNF268,
SMAD2, PPP5D1P, MAB21L3, MGAT4C, SCAI, ACOT11, SRGAP1, ZNF442, AK9, ZNF233, CCDC66, PUS7L, ANXA13, HACE1, RNF125, ASB3, HERC2P8, ACBD7, TCF23, FSIP2, AMN1, CCL28, DAPK2, CTD-2311M21.2, SERAC1
